# Integrin cell surface interactions

Organism: Homo sapiens
Source: Harmonizome dataset Reactome Pathways 2014
Set type: pathway

Genes (66):
AGRN, BSG, CD44, CD47, CDH1, COL13A1, COL16A1, COL18A1, COL23A1, COL4A1, COL4A2, COL4A3, COL4A4, COL9A1, COL9A2, COL9A3, COMP, DAG1, F11R, FBN1, FGA, FGB, FGG, FN1, HSPG2,
IBSP, ICAM1, ICAM2, ICAM3, ICAM4, ITGA1, ITGA10, ITGA11, ITGA2, ITGA2B, ITGA3, ITGA4, ITGA5, ITGA6, ITGA7, ITGA8, ITGA9, ITGAD, ITGAE, ITGAL, ITGAM, ITGAV, ITGAX, ITGB1, ITGB2,
ITGB3, ITGB5, ITGB6, ITGB7, ITGB8, JAM2, JAM3, KDR, LUM, MADCAM1, PECAM1, SPP1, THBS1, TNC, VCAM1, VTN

Link: http://www.reactome.org/PathwayBrowser/#/R-HSA-216083
